suppurative cholangitis
Homo sapiens, Harmonizome dataset DISEASES Text-mining Gene-Disease Association Evidence Scores

Set type: disease
Association: gene-disease associations from automated text-mining of biomedical literature
Measurement: association by text-mining

Genes (14):
SLC4A4 ABCB4 TREM1 ALPG ALPP ALPL CDX2 MUC2 ACTB ACTG1 GLB1 TLR2 CDKN1A TLR4
